Organism: Saccharomyces cerevisiae S288C
Source: Gene Ontology annotations
Aspect: molecular function
Evidence codes: IDA direct assay; IEA electronic annotation

Genes annotated directly (2):
- RTR1 (RNA polymerase II subunit B1 CTD phosphatase RTR1): enables, IEA
- RTR2 (putative protein-serine/threonine phosphatase): enables, IEA

Complexes and other annotated entities (1):
- RPD3S histone deacetylase complex: enables, IDA (has input RPO21) PMID:39779918

Further genes annotated to more specific terms (36):
- SPN1 (transcription factor SPN1)
- NPL3 (mRNA-binding protein NPL3)
- SUA7 (transcription factor SUA7)
- CDC73 (Cdc73p)
- TFG1 (transcription factor IIF subunit TFG1)
- RAP1 (DNA-binding transcription factor RAP1)
- SPT15 (TATA-binding protein)
- RRN3 (rDNA-binding RNA polymerase I transcriptional factor)
- RGR1 (Rgr1p)
- RTF1 (RNA polymerase-associated protein)
- ESS1 (peptidylprolyl isomerase ESS1)
- BDF2 (Bdf2p)
- PDP3 (Pdp3p)
- GCN4 (amino acid starvation-responsive transcription factor GCN4)
- SPT5 (transcription elongation factor SPT5)
- TFA1 (transcription factor TFIIE subunit TFA1)
- TFB3 (TFIIH/NER complex subunit TFB3)
- TFA2 (transcription factor TFIIE subunit TFA2)
- BDF1 (chromatin-binding protein BDF1)
- MED11 (Med11p)
- TFB5 (TFIIH complex subunit TFB5)
- PAF1 (Paf1p)
- GAL11 (Gal11p)
- SPT4 (transcription elongation factor SPT4)
- SRB2 (Srb2p)
- CTR9 (Ctr9p)
- MAF1 (RNA polymerase III-inhibiting protein MAF1)
- LEO1 (Paf1-complex subunit LEO1)
- RTT103 (Rtt103p)
- PCF11 (Pcf11p)
- ELF1 (Elf1p)
- ADR1 (DNA-binding transcription factor ADR1)
- DST1 (transcription elongation factor DST1)
- TFG2 (transcription factor IIF subunit TFG2)
- BRF1 (transcription factor TFIIIB subunit BRF1)
- CDC28 (cyclin-dependent serine/threonine-protein kinase CDC28)

GO term: RNA polymerase core enzyme binding
Binding to an RNA polymerase core enzyme, containing a specific subunit composition defined as the core enzyme.
Identifier: GO:0043175
Parent terms: is a RNA polymerase binding
Child terms with annotated genes: RNA polymerase II complex binding (33); RNA polymerase III core binding (2); RNA polymerase I core binding (2)
